Gene set: Hydrocortisone
Species: Homo sapiens
Database: Harmonizome dataset DrugBank Drug Targets
Link: http://www.drugbank.ca/drugs/DB00741
Set type: drug
Association: protein-drug associations by manual literature curation
Measurement: association by literature curation

Genes (10):
- SLCO1A2 (solute carrier organic anion transporter family member 1A2)
- ABCG2 (ATP binding cassette subfamily G member 2 (JR blood group))
- CYP11B2 (cytochrome P450 family 11 subfamily B member 2)
- ANXA1 (annexin A1)
- CYP11B1 (cytochrome P450 family 11 subfamily B member 1)
- SHBG (sex hormone binding globulin)
- CYP2C8 (cytochrome P450 family 2 subfamily C member 8)
- NR3C1 (nuclear receptor subfamily 3 group C member 1)
- CYP3A5 (cytochrome P450 family 3 subfamily A member 5)
- CYP3A7 (cytochrome P450 family 3 subfamily A member 7)
